DNA binding (GO:0003677)
Caenorhabditis elegans, WormEnrichr library GO Molecular Function AutoRIF Predicted zscore

Set type: genes predicted for the term from their co-expression with genes already linked to it

Genes (200):
adr-1, afd-1, ain-2, alg-2, algn-8, ani-1, atg-5, atz-1, bath-9, baz-2, BE0003N10.6, bed-2, bet-2, bli-2, bli-6, C06B8.7, C08F1.10, C27A2.12, C30B5.6, C36B7.6, C55A6.10, capg-1, cbp-1, cdc-25.2, cdl-1,
cdt-1, ced-4, chd-7, cht-1, cnt-2, cogc-8, coh-1, col-110, col-175, col-71, col-73, col-79, csk-1, cyd-1, cyk-4, dao-4, dao-5, dct-10, dgn-1, din-1, dlg-1, dnc-1, dog-1, dpy-21, dpy-27,
E01G4.6, eat-20, ebax-1, EEED8.15, efl-3, ekl-4, ekl-6, elof-1, emb-30, epc-1, epn-1, F08G2.7, F09C8.2, F10G7.9, F19C6.2, F25B4.3, F26A10.2, F33E2.5, F46H5.4, F53G2.1, fbxc-40, fbxc-51, gck-1, gei-4, gei-8,
gex-2, gid-1, grd-2, gtnt-17, gtnt-18, gtnt-28, hda-6, hil-2, hil-3, his-24, hlh-14, hmg-1.1, hmg-1.2, hpk-1, hrpa-1, htz-1, igcm-3, inx-2, inx-3, K10B3.5, K10C3.4, knl-2, let-418, let-526, let-607,
lin-66, lit-1, lron-11, lsy-12, lsy-22, M03D4.5, mbk-2, mdt-18, mec-8, mig-10, mig-13, mig-38, mix-1, miz-1, mnp-1, myrf-2, ncl-1, nono-1, nra-3, nrd-1, nurf-1, nyn-2, pbrm-1, pdi-2, pes-8,
phm-2, pign-1, pir-2, pis-1, pkn-1, pola-1, pqn-21, puf-9, pxd-1, pygo-1, R03E9.2, R05D3.8, rec-1, rho-1, rib-2, rnp-1, rol-1, rsa-2, sam-4, sap-49, sas-5, sas-7, scc-3, sel-12, set-16,
sex-1, skr-21, snpc-1.1, snrp-200, spdl-1, sto-1, sur-2, swan-2, swsn-1, swsn-7, sys-1, T07F8.1, T09B4.5, T24B8.3, T26C12.3, tam-1, ten-1, tir-1, trm-1, unc-101, unc-84, vav-1, vps-51, wbp-2, wdr-46,
wnk-1, wrt-4, wrt-6, xpo-1, Y105C5A.21, Y34D9A.3, Y43D4A.5, Y43F8B.2, Y47G6A.15, Y47H9C.9, Y4C6B.1, Y51H7C.13, Y57A10A.37, Y60A3A.11, Y67H2A.10, Y79H2A.3, Y82E9BR.17, zer-1, zip-7, ZK1053.4, ZK484.3, ztf-13, ztf-18, ztf-6, ztf-8
